# prostaglandin biosynthetic process (GO:0001516)

Organism: Homo sapiens
Source: miEAA, GO Annotations indirect mature

microRNAs (269):
hsa-miR-449c-5p, hsa-miR-199a-5p, hsa-miR-30a-5p, hsa-miR-4731-5p, hsa-miR-7977, hsa-miR-372-3p, hsa-miR-199a-3p, hsa-miR-1234-3p, hsa-miR-3927-3p, hsa-miR-520g-3p, hsa-miR-664a-3p, hsa-miR-7976, hsa-miR-193b-3p, hsa-miR-5589-5p, hsa-miR-320a-3p, hsa-miR-4469, hsa-miR-3529-5p, hsa-miR-4723-3p, hsa-miR-3668, hsa-let-7c-5p, hsa-miR-6780b-5p, hsa-miR-7107-5p, hsa-miR-4684-5p, hsa-miR-1224-3p, hsa-miR-7153-5p,
hsa-miR-3914, hsa-miR-155-5p, hsa-miR-2114-5p, hsa-miR-93-5p, hsa-miR-6775-5p, hsa-miR-218-5p, hsa-miR-132-3p, hsa-miR-4500, hsa-miR-1-3p, hsa-miR-6074, hsa-miR-203b-5p, hsa-miR-589-5p, hsa-let-7e-5p, hsa-miR-4271, hsa-miR-3173-5p, hsa-miR-6817-5p, hsa-miR-5001-3p, hsa-miR-4701-5p, hsa-miR-150-5p, hsa-miR-19b-1-5p, hsa-miR-6808-5p, hsa-miR-520c-3p, hsa-miR-6842-3p, hsa-miR-2467-3p, hsa-miR-383-3p,
hsa-miR-6769b-3p, hsa-miR-7114-3p, hsa-miR-4293, hsa-miR-146b-3p, hsa-miR-7154-5p, hsa-miR-4769-3p, hsa-miR-4486, hsa-miR-4741, hsa-miR-769-5p, hsa-miR-6746-5p, hsa-miR-34b-3p, hsa-miR-3157-5p, hsa-miR-4763-3p, hsa-let-7a-5p, hsa-miR-6778-3p, hsa-miR-124-3p, hsa-miR-335-5p, hsa-miR-6831-5p, hsa-miR-8060, hsa-miR-520d-5p, hsa-miR-302a-3p, hsa-miR-4438, hsa-miR-6888-5p, hsa-miR-6876-3p, hsa-miR-4675,
hsa-miR-5090, hsa-miR-4281, hsa-miR-4727-5p, hsa-miR-3680-3p, hsa-miR-146b-5p, hsa-miR-520d-3p, hsa-miR-6784-5p, hsa-miR-873-5p, hsa-miR-670-3p, hsa-miR-760, hsa-miR-140-3p, hsa-miR-130a-3p, hsa-miR-6799-3p, hsa-miR-216a-3p, hsa-miR-4284, hsa-miR-6833-3p, hsa-miR-324-3p, hsa-miR-5089-5p, hsa-miR-6718-5p, hsa-miR-4711-5p, hsa-miR-4786-5p, hsa-miR-524-5p, hsa-miR-4505, hsa-miR-10a-5p, hsa-miR-5690,
hsa-miR-4721, hsa-miR-496, hsa-miR-4742-5p, hsa-miR-3681-3p, hsa-miR-2115-3p, hsa-miR-5193, hsa-miR-19a-5p, hsa-miR-5787, hsa-miR-302d-3p, hsa-miR-125b-5p, hsa-miR-744-5p, hsa-miR-6845-3p, hsa-miR-642a-5p, hsa-miR-6783-5p, hsa-miR-520e-3p, hsa-miR-570-3p, hsa-miR-6779-3p, hsa-miR-26b-5p, hsa-miR-301a-3p, hsa-miR-627-3p, hsa-miR-520b-3p, hsa-miR-18a-3p, hsa-miR-4287, hsa-miR-4508, hsa-miR-647,
hsa-miR-4430, hsa-let-7f-5p, hsa-miR-526b-3p, hsa-miR-33b-5p, hsa-miR-605-5p, hsa-miR-940, hsa-miR-4324, hsa-miR-619-5p, hsa-miR-7847-3p, hsa-miR-4458, hsa-miR-548av-3p, hsa-miR-1281, hsa-miR-346, hsa-miR-558, hsa-miR-19b-2-5p, hsa-miR-1180-5p, hsa-miR-520a-3p, hsa-miR-2276-5p, hsa-miR-3652, hsa-miR-101-3p, hsa-miR-20b-5p, hsa-miR-3929, hsa-miR-7151-3p, hsa-miR-4685-3p, hsa-miR-186-5p,
hsa-miR-4668-3p, hsa-miR-2110, hsa-miR-137-3p, hsa-miR-1909-3p, hsa-miR-433-3p, hsa-miR-143-3p, hsa-miR-660-3p, hsa-miR-17-5p, hsa-miR-1207-5p, hsa-miR-6740-3p, hsa-miR-6886-3p, hsa-miR-6849-3p, hsa-miR-4319, hsa-let-7i-5p, hsa-miR-8485, hsa-miR-450b-5p, hsa-miR-4710, hsa-miR-4725-3p, hsa-miR-3666, hsa-miR-24-3p, hsa-miR-128-3p, hsa-miR-6873-3p, hsa-miR-6797-5p, hsa-miR-20a-5p, hsa-miR-342-3p,
hsa-miR-759, hsa-miR-373-3p, hsa-miR-204-5p, hsa-miR-1249-5p, hsa-miR-6722-3p, hsa-miR-181a-5p, hsa-miR-3190-5p, hsa-miR-130b-3p, hsa-miR-7160-5p, hsa-miR-301b-3p, hsa-miR-1827, hsa-miR-548c-3p, hsa-miR-4279, hsa-miR-4768-5p, hsa-miR-6892-3p, hsa-miR-1294, hsa-miR-98-5p, hsa-miR-507, hsa-miR-340-3p, hsa-miR-454-3p, hsa-miR-146a-5p, hsa-miR-485-5p, hsa-miR-519d-3p, hsa-miR-451a, hsa-miR-379-5p,
hsa-miR-4691-3p, hsa-miR-6867-3p, hsa-miR-302c-3p, hsa-miR-665, hsa-miR-106a-5p, hsa-miR-3651, hsa-miR-6827-3p, hsa-miR-7111-3p, hsa-miR-7157-5p, hsa-let-7d-5p, hsa-miR-302e, hsa-miR-6800-5p, hsa-miR-4738-3p, hsa-miR-6738-3p, hsa-miR-4295, hsa-miR-6771-5p, hsa-miR-4781-5p, hsa-miR-1228-3p, hsa-miR-4755-3p, hsa-miR-6771-3p, hsa-miR-6515-5p, hsa-let-7b-5p, hsa-miR-4649-3p, hsa-miR-106b-5p, hsa-miR-379-3p,
hsa-miR-4328, hsa-miR-3183, hsa-miR-1298-5p, hsa-miR-144-3p, hsa-miR-874-3p, hsa-miR-26a-5p, hsa-miR-648, hsa-miR-512-3p, hsa-miR-520h, hsa-miR-1913, hsa-miR-4288, hsa-miR-5588-3p, hsa-miR-2355-5p, hsa-miR-186-3p, hsa-miR-942-5p, hsa-miR-4310, hsa-miR-1228-5p, hsa-miR-6884-5p, hsa-miR-202-3p, hsa-miR-632, hsa-miR-1279, hsa-let-7g-5p, hsa-miR-9500, hsa-miR-4709-5p, hsa-miR-16-5p,
hsa-miR-125a-5p, hsa-miR-486-3p, hsa-miR-6893-5p, hsa-miR-588, hsa-miR-6504-3p, hsa-miR-557, hsa-miR-133a-3p, hsa-miR-3178, hsa-miR-4446-3p, hsa-miR-302b-3p, hsa-miR-3120-5p, hsa-miR-3675-3p, hsa-miR-6880-3p, hsa-miR-6847-5p, hsa-miR-33a-5p, hsa-miR-626, hsa-miR-6506-5p, hsa-miR-4478, hsa-miR-7113-3p
